Set: non-canonical Wnt signaling pathway (GO:0035567)
Species: Danio rerio
Database: FishEnrichr library GO Biological Process GeneRIF
Set type: genes linked to the term through PubMed papers that mention both

Genes (19):
- znf703 (zinc finger protein 703)
- fzd7a (frizzled class receptor 7a)
- gpc4 (glypican 4)
- wnt11 (wingless-type MMTV integration site family, member 11)
- prickle1a (prickle homolog 1a)
- wnt5b (wingless-type MMTV integration site family, member 5b)
- wls (Wnt ligand secretion mediator)
- frzb (frizzled related protein)
- ror2 (receptor tyrosine kinase-like orphan receptor 2)
- mcamb (melanoma cell adhesion molecule b)
- ctnnb1 (catenin beta 1)
- wnt9a (wingless-type MMTV integration site family, member 9A)
- mcc (MCC regulator of WNT signaling pathway)
- fto (FTO alpha-ketoglutarate dependent dioxygenase)
- gsk3ba (glycogen synthase kinase 3 beta, genome duplicate a)
- ccr7 (C-C motif chemokine receptor 7)
- sfrp2 (secreted frizzled-related protein 2)
- ptk7b (protein tyrosine kinase 7b)
- zic3 (zic family member 3 heterotaxy 1 (odd-paired homolog, Drosophila))
